GO term: integrin alphaX-beta2 complex
Species: Macaca mulatta
Database: Gene Ontology annotations
Description: An integrin complex that comprises one alphaX subunit and one beta2 subunit.
Identifier: GO:0034689
Synonyms: alphaX-beta2 integrin complex
Parent terms: is a integrin complex
Aspect: cellular component
Evidence codes: IBA biological aspect of ancestor; IEA electronic annotation

Genes annotated directly (2):
- ITGAD (integrin subunit alpha D): part of, IBA; IEA
- ITGB2 (integrin subunit beta 2): part of, IEA
